GO term: caveolar macromolecular signaling complex
Species: Gallus gallus
Database: Gene Ontology annotations
Description: A complex composed of proteins required for beta adrenergic receptor activation of protein kinase A. It includes the Cav 12. subunit of L-type calcium channel, protein kinase A regulatory subunit 2(PKAR2), adenyl cyclase, beta-adrenergic receptor, G-alpha-S, protein phosphatase 2A (PP2A) and caveolin 3 (CAV3).
Identifier: GO:0002095
Synonyms: caveolar macromolecular signalling complex
Parent terms: is a plasma membrane protein complex; part of caveola
Aspect: cellular component
Evidence codes: IEA electronic annotation

Genes annotated directly (2):
- CAV1 (caveolin 1): part of, IEA
- CAV2 (caveolin 2): part of, IEA
